Organism: Homo sapiens
Source: Enrichr library CellMarker Augmented 2021
Set type: marker genes of a cell type
Resource: http://biocc.hrbmu.edu.cn/CellMarker/

Genes (100):
COL3A1, COL14A1, NNMT, FBLN5, PCOLCE, COPZ2, BGN, SSC5D, NID2, COL4A2, COL6A1, PODN, MYL9, FBN1, ITGBL1, THBS2, SNAI2, FBLN2, CD248, DPT, ABI3BP, LMOD1, MXRA5, FAM114A1, DDR2,
TNC, ADAMTS5, EFEMP2, COL4A1, LOXL2, LTBP2, HAS2, ADAM12, ANGPTL2, FNDC1, HTRA3, SPARC, SLIT3, EDNRA, PRRX1, COL5A2, CAV1, DCN, KLF6, C1QTNF1, COL5A1, ADAMTS12, LUM, COL6A3, ADAM33,
FN1, COL15A1, EHD2, LAMA4, POSTN, FIBIN, ADAMTS2, EMP1, CDH11, C1R, MMP2, LRRC15, FAP, PDGFRA, VCAM1, TIMP3, IGFBP3, ITGA1, ADAMTSL1, HTRA1, IGFBP4, OLFML3, C1QTNF5, COL16A1, PDGFRB,
LAMA2, ISLR, FSTL1, LOX, CXCL12, SULF1, CCDC80, FMOD, ACTA2, HEG1, IGFBP7, COL1A2, PCDH18, COL6A2, MRGPRF, TGFB1I1, MEDAG, SRPX2, COL1A1, COL12A1, C1S, MFAP4, TAGLN, ADGRL4, THBS1

Set: Stromal cell:Embryoid Body
